# nab

Organism: Homo sapiens
Source: Harmonizome dataset GeneRIF Biological Term Annotations
Set type: biological term
Association: gene-biological term associations from literature-supported statements describing functions of genes
Measurement: association by literature curation

Genes (10):
AR, EGR2, HIF1A, MIR367, POU5F1, SLC9A3, SP1, SP3, TNFSF13B, TP53
